cell acidification defective
Caenorhabditis elegans, WormBase phenotype annotations

Animals lack the capacity to reduce the internal pH of a cell.

Identifier: WBPhenotype:0001394
Parent terms: is a cell acidification variant

Genes whose perturbation gives this phenotype (8):
- apb-1 (AP complex subunit beta): (RNAi) WBPaper00042428
- ced-1 (Cell death abnormality protein 1): (RNAi) WBPaper00036059
- chc-1 (putative clathrin heavy chain 1): (RNAi) WBPaper00042428
- rab-5 (small monomeric GTPase): (RNAi) WBPaper00036059
- rab-7 (Ras-related protein Rab-7a): (RNAi) WBPaper00036059
- vha-8 (V-type proton ATPase subunit E): (allele) WBPaper00027625
- vps-39 (CNH domain-containing protein;Vacuolar protein sorting-associated protein 39 homolog): (RNAi) WBPaper00036059
- W03C9.5 (PTK2): (RNAi) WBPaper00036059
